Set: Schwann cell migration (GO:0036135)
Species: Danio rerio
Database: FishEnrichr library GO Biological Process GeneRIF Predicted zscore
Set type: genes predicted for the term from their co-expression with genes already linked to it

Genes (117):
akap12b, anln, apela, asb11, aspm, asz1, atp2b1a, aurka, avd, axin1, bmp7a, brd2a, caprin2, ccnb2, ccnd1, ccne1, cdc25b, cdh1, cdk9, cdt1, chd7, chd8, cnot8, ctbp1, ctcf,
ctnna1, ctnnb2, cxcr4a, cyp11a1.1, ddx27, ddx39ab, desi2, dhx16, dkc1, dtl, dvl2, eif4ebp3l, elavl1a, elovl4b, elovl7b, epb41l5, epcam, esco2, etv4, ezh2, fbl, foxh1, galnt3, gdf3, gdf9,
gna13b, gspt1l, has2, hcfc1a, hdac1, her5, her7, id1, irag2, kif5ba, larp7, lpar2b, mapk14a, med24, micall2a, mych, nanog, ncapd2, ncaph, ndrg1b, ninl, nipblb, nolc1, nucleolin, pak4,
pcna, pias4a, pip5k1aa, plrg1, pnrc2, porcnl, pou5f3, prmt6, racgap1, rarab, ror2, sae1, sall4, sass6, slc16a1b, slc16a3b, slc43a1a, smad5, smarca4a, snai1a, snu13b, snw1, sox11b, sox19a, sox3,
sp5l, ssrp1a, stm, tbp, tbx16, tdgf1, tjp3, tmprss4a, tnpo2a, tor1, ttk, uhrf1, vangl2, vgll4l, vox, vrtn, znf574
